# 18 iModulon

Organism: Methylotuvimicrobium buryatense 5GB1
Source: iModulonDB, dataset modulome
Method: independent component analysis of an RNA expression compendium
Expression variance explained: 0.97%

Member genes:
- EQU24_RS00470: GDSL family lipase [Amino acid transport and metabolism]
- EQU24_RS00940: hypothetical protein
- EQU24_RS01475: formate dehydrogenase subunit gamma [Energy production and conversion]
- EQU24_RS01635: EAL domain-containing protein [Signal transduction mechanisms]
- EQU24_RS01640: alpha/beta hydrolase [Function unknown]
- EQU24_RS01660: sulfate ABC transporter substrate-binding protein [Inorganic ion transport and metabolism]
- EQU24_RS01665: alginate export family protein [Cell wall/membrane/envelope biogenesis]
- EQU24_RS01670: DUF2292 domain-containing protein
- EQU24_RS02325: hypothetical protein
- EQU24_RS03415: transglutaminase family protein [Amino acid transport and metabolism]
- EQU24_RS05260: c-type cytochrome [Energy production and conversion]
- EQU24_RS05295: hypothetical protein
- EQU24_RS05300: TonB-dependent receptor [Coenzyme transport and metabolism]
- EQU24_RS05565: phosphatidate cytidylyltransferase [Function unknown]
- EQU24_RS05570: 1-deoxy-D-xylulose-5-phosphate reductoisomerase [Lipid transport and metabolism]
- EQU24_RS05880: hypothetical protein
- mmoR (EQU24_RS05930): sigma-54-dependent Fis family transcriptional regulator [Transcription]
- EQU24_RS06200: transposase [Replication, recombination and repair]
- EQU24_RS06225: hypothetical protein
- EQU24_RS06290: M48 family metalloprotease
- EQU24_RS06685: hypothetical protein [Function unknown]
- EQU24_RS06690: PAS domain-containing protein [Transcription]
- EQU24_RS07240: DUF2934 domain-containing protein [Lipid transport and metabolism]
- EQU24_RS07995: IS3 family transposase [Replication, recombination and repair]
- EQU24_RS08105: hypothetical protein
- greA (EQU24_RS09490): transcription elongation factor GreA [Transcription]
- EQU24_RS10010: hypothetical protein
- EQU24_RS10340: type 4 fimbrial biogenesis protein PilZ [Cell motility]
- EQU24_RS11515: NADH-quinone oxidoreductase subunit F [Energy production and conversion]
- EQU24_RS12210: hypothetical protein [Energy production and conversion]
- EQU24_RS12635: hypothetical protein [Function unknown]
- EQU24_RS12640: NAD(P)/FAD-dependent oxidoreductase [Energy production and conversion]
- EQU24_RS12645: nitrate reductase [Energy production and conversion]
- EQU24_RS12855: hypothetical protein
- EQU24_RS14140: bacteriohemerythrin [Inorganic ion transport and metabolism]
- EQU24_RS14335: hypothetical protein [Function unknown]
- EQU24_RS14345: ferrous iron transport protein A [Inorganic ion transport and metabolism]
- EQU24_RS14870: urease accessory protein UreF [Post-translational modification, protein turnover, and chaperones]
- ureE (EQU24_RS14875): urease accessory protein UreE [Post-translational modification, protein turnover, and chaperones]
- EQU24_RS15150: hypothetical protein
- EQU24_RS15155: DHA2 family efflux MFS transporter permease subunit [Inorganic ion transport and metabolism]
- EQU24_RS15160: efflux transporter outer membrane subunit [Cell wall/membrane/envelope biogenesis]
- EQU24_RS16325: hypothetical protein
- EQU24_RS16330: type II toxin-antitoxin system MqsA family antitoxin
- EQU24_RS16335: DUF4258 domain-containing protein [Function unknown]
- EQU24_RS16810: flagellar basal body P-ring protein FlgI [Cell motility]
- flgG (EQU24_RS16820): flagellar basal-body rod protein FlgG [Cell motility]
- EQU24_RS16830: flagellar hook protein FlgE [Cell motility]
- EQU24_RS16995: DUF3570 domain-containing protein [Energy production and conversion]
- EQU24_RS17000: DUF4266 domain-containing protein [Function unknown]
- EQU24_RS17005: TlpA family protein disulfide reductase [Post-translational modification, protein turnover, and chaperones]
- EQU24_RS17010: hypothetical protein
- EQU24_RS17015: hypothetical protein
- rsxA (EQU24_RS17265): electron transport complex subunit RsxA [Energy production and conversion]
- nifL (EQU24_RS17270): nitrogen fixation negative regulator NifL [Transcription]
- EQU24_RS17335: hypothetical protein [Function unknown]
- EQU24_RS17500: catalase
- EQU24_RS18070: hypothetical protein
- EQU24_RS19140: carbonic anhydrase [Inorganic ion transport and metabolism]
- EQU24_RS19145: SDR family NAD(P)-dependent oxidoreductase [Lipid transport and metabolism]
- EQU24_RS19150: DUF1326 domain-containing protein [Function unknown]
- EQU24_RS19870: heavy metal translocating P-type ATPase [Inorganic ion transport and metabolism]
- EQU24_RS20550: hemin ABC transporter substrate-binding protein [Inorganic ion transport and metabolism]
- EQU24_RS20555: pyridoxamine 5'-phosphate oxidase [Inorganic ion transport and metabolism]
- EQU24_RS20565: hypothetical protein
- EQU24_RS20575: hypothetical protein [Carbohydrate transport and metabolism]
- EQU24_RS20695: hypothetical protein
- EQU24_RS20700: hypothetical protein
- EQU24_RS20705: hypothetical protein
- EQU24_RS20860: ribonucleotide reductase [Nucleotide transport and metabolism]
- EQU24_RS20865: DUF2442 domain-containing protein [Function unknown]
- EQU24_RS20870: NrdJb [Nucleotide transport and metabolism]
- EQU24_RS21100: AMP-binding protein
- EQU24_RS21750: DUF3450 domain-containing protein [Cell cycle control, cell division, chromosome partitioning]

Category: Uncharacterized
